Organism: Homo sapiens
Source: DoRothEA, low-confidence levels D and E
Confidence scale: A (highest, curated) to E (lowest, predicted from motifs or co-expression)

Confidence E, positive mode of regulation (207):
SLC7A6OS, RBM12B, ZNF225, PDRG1, MOSMO, DIDO1, ZDHHC6, MSL3, TRIM56, SMARCAD1, ZNF674, LTO1, FSAF1, CSPP1, FASTKD1, TTC31, WDCP, ZNF286A, LIG4, CEPT1, POLG, TASOR, ZNF417, ZNF816, EXOSC3,
ZNF605, NDUFAF7, ZNF260, TRMT10B, NPIPA7, ZNF227, ZFP62, ZNF202, MTHFSD, ATG12, N4BP2L2, ZKSCAN1, ZNF140, ACIN1, ZCCHC9, RPAP2, ZNF780B, ZNF84, ZNF761, LUC7L3, SP110, CMTR2, ZNF461, HEMK2, TIAL1,
RPAIN, LRRC37B, RBM26, ZNF594, DDX17, ZNF230, SUPT20H, ALS2, TRNT1, PRP4K, SMG1, TEFM, IKBKB, ZNF24, SLFN12, ZNF235, ZC3H11A, ZSCAN9, ZNF283, ZNF585B, NFRKB, EFCAB7, TTC9C, ZNF776, ZNF607,
ZNF320, CEP250, ZNF345, PRR14L, PHYKPL, CASP8AP2, ZC3H8, ZNF8, ZNF224, HARS2, ZNF549, CRLF3, UBE2G2, ZNF780A, RESF1, ZNF175, SETDB1, CDAN1, FBXO22, ZNF37A, ZNF623, ZKSCAN7, CUZD1, SNAPC3, DCAF17,
KRIT1, SUPT7L, ZFC3H1, POLG2, ZNF112, CLK4, WDR73, DDX55, C10orf88, ZNF567, TIA1, ZNF182, HMBOX1, ZNF211, CCDC174, SRSF6, ATXN2, RAE1, ZSCAN30, ZNF480, ATM, MAVS, ZNF785, PIGM, ZNF562,
TSLIG2, PCMTD2, ZNF655, RNPC3, DNAJC16, ZNF621, GPBP1L1, ZMYM1, WDR5B, PABIR2, TYW5, TCEANC2, ZFP3, VPS50, TRMT13, ZNF226, ZBTB26, ZBTB1, MTX3, ZNF701, STAT2, LRRC69, ZNF879, ZNF81, MED23,
ORC2, ETAA1, COPS5, ZNF829, CEP135, FNBP4, ZNF28, ZNF12, SETD6, TEPSIN, KIN, ZNF284, ATXN3, MLH3, UBN2, MITD1, ZNF253, ZNF221, ZNF79, ZNF264, MTO1, ZNF397, NOL8, EDRF1, ZNF419,
ZNF41, ZNF550, ANKRD49, PRPF39, NCBP3, RBM48, DCP2, ZNF585A, USP28, ZBTB34, LRCH3, ZNF568, ZSCAN29, ZNF790, FKBP15, AGO3, ZNF354B, SLC35B3, EZH1, ZNF525, CARD8, WDR11, BIRC2, ZNF45, ZFP90,
CDK13, TTC14, ZNF708, NUP42, ZSCAN20, CLK2, GXYLT1

Transcription factor: ZNF234 (zinc finger protein 234)
